Organism: Mus musculus
Source: miEAA, GO Annotations indirect mature

microRNAs (27):
- mmu-miR-10a-5p
- mmu-miR-10b-5p
- mmu-miR-1195
- mmu-miR-1199-5p
- mmu-miR-1298-5p
- mmu-miR-136-5p
- mmu-miR-181a-5p
- mmu-miR-181b-5p
- mmu-miR-181c-5p
- mmu-miR-181d-5p
- mmu-miR-182-5p
- mmu-miR-1952
- mmu-miR-3065-5p
- mmu-miR-3089-5p
- mmu-miR-339-5p
- mmu-miR-340-5p
- mmu-miR-3473c
- mmu-miR-431-5p
- mmu-miR-664-3p
- mmu-miR-665-3p
- mmu-miR-669e-5p
- mmu-miR-694
- mmu-miR-706
- mmu-miR-804
- mmu-miR-876-5p
- mmu-miR-9-5p
- mmu-miR-96-5p

microRNA set: urea transport (GO:0015840)
